Organism: Homo sapiens
Source: miEAA, miRTarBase mature

microRNAs (1):
hsa-miR-146a-5p

microRNA set: IS2
